GO term: connexin complex
Species: Mus musculus
Database: Gene Ontology annotations
Description: An assembly of six molecules of connexin, made in the Golgi apparatus and subsequently transported to the plasma membrane, where docking of two connexons on apposed plasma membranes across the extracellular space forms a gap junction.
Identifier: GO:0005922
Synonyms: connexon
Parent terms: is a plasma membrane protein complex; part of gap junction
Aspect: cellular component
Evidence codes: IBA biological aspect of ancestor; IDA direct assay; IEA electronic annotation; IGI genetic interaction; ISO sequence orthology; ISS sequence or structural similarity

Genes annotated directly (9):
- Gja3 (gap junction protein, alpha 3): part of, IEA; ISS; IBA; ISO
- Gja1 (gap junction protein, alpha 1): part of, IEA; ISS; IBA; ISO
- Gjb4 (gap junction protein, beta 4): part of, IDA PMID:15692151; IEA; IBA
- Gjd3 (gap junction protein, delta 3): part of, IGI with Gjc1 PMID:15879306; IEA; IBA; ISO; 1 more
- Gja4 (gap junction protein, alpha 4): part of, IEA; IBA; ISO
- Gjb2 (gap junction protein, beta 2): part of, IDA PMID:15692151; IEA; ISS; IBA; 1 more
- Gjc1 (gap junction protein, gamma 1): part of, IGI with Gjd3 PMID:15879306; IEA; IBA
- Gja8 (gap junction protein, alpha 8): part of, IEA; ISS; IBA; ISO
- Gja5 (gap junction protein, alpha 5): part of, IEA; IBA; ISO

Genes annotated directly: part of, IEA; IBA (11):
Gja10, Gja6, Gjb1, Gjb3, Gjb5, Gjb6, Gjc2, Gjc3, Gjd2, Gjd4, Gje1
